# CAMTA2 (calmodulin binding transcription activator 2)

Organism: Homo sapiens
Source: ChEA3 tissue library, retina
Content: genes co-expressed with the factor in samples of this tissue

Co-expressed genes (300):
PLBD2, MYPOP, RIPOR1, ZNF865, ATXN2L, MGRN1, AP3D1, MAP7D1, DUSP3, MED15, PRR12, DBNDD1, CHERP, TRAPPC1, LDOC1, MAP2K7, RAB11FIP5, ATN1, RTL8A, TUBG1, MRTFA, CSK, TBC1D25, MNT, BRD4,
UBALD1, NDEL1, TFE3, CIZ1, SLC41A1, ATG9A, CNTNAP1, SETD1A, TESK1, PACS1, PANX2, ANKRD11, MADCAM1, PMM1, RNF26, CAPZB, KIFC2, KCTD13, AHNAK2, NFIC, PXN, APOL2, PIGZ, RAB7A, ATP6V0C,
UBE2M, CAPNS1, RNF126, SETD1B, FAM50A, CC2D1A, FBRS, ACOT7, ZNF580, TMEM54, CLTCL1, POM121C, UPF1, DDA1, EPS15L1, CDR2L, TMEM86B, TICAM1, WIZ, ATP5F1D, TGFBR3L, KXD1, CCDC92, R3HDM4, DCTN1,
OTUD5, CDC37, SRCAP, FBXL16, ATP13A2, SYVN1, EPN1, CCDC124, PERM1, MLF2, F8A1, CTSA, CCR10, SIPA1L3, GAS2L1, PRXL2B, AP2A1, KLC2, RTL8C, CTIF, POLR2A, AC145212.2, PRMT2IP, EPB41L1, CSNK1D,
VAC14, CDK11B, ZNF444, HCFC1, THY1, SCAF1, ANKRD34A, WIPF2, ABHD12, PRR13, PPP1R9B, RABAC1, TAPBP, POM121, TMEM259, BID, DBNDD2, RAPGEF1, TLE5, FSD1, TMEM127, GATAD2A, INPP5J, REXO1, MAP4,
RASD2, PTPN23, PPDPF, PLEKHM2, ENTREP3, CNOT3, NUDC, IQSEC2, EVI5L, NPRL3, PHOSPHO1, C19orf47, RAB11FIP3, RAB1B, DOHH, ZNF575, HCFC1R1, PDE4A, CANT1, NCKIPSD, CYB561, MARK4, SPATA2, SP2, LSM12,
ARF3, MAST3, MANBAL, CLDN9, JUND, CORO6, ZC3H18, HIPK4, ATF5, OPTN, MIR1199, TNFAIP1, MIEN1, NIPAL3, RRAS, NCDN, DDAH1, PRR14, EPDR1, CEP170B, DTX2, EGLN2, TUBG2, OCEL1, JOSD1,
DMWD, RAB8A, PPARD, ZBTB45, RPL28, PDXK, ESYT1, TAF6, SIRPA, HNRNPUL1, SORBS3, SMTN, CAMK2N2, CBARP, STUB1, FLOT2, ZBTB7A, SELENOO, CNP, GORASP2, WDR1, PLEKHM1, POLR2E, SEC16A, DIAPH1,
FMNL1, CASKIN2, HSPBP1, USB1, CNPPD1, MBOAT7, SMIM29, GBF1, TNK2, CABLES2, HCN2, PACSIN2, RAB5C, ZDHHC7, FLII, MLLT1, MPP1, HECTD3, MVD, G6PD, ASAP1, MARK2, RRAGC, KHSRP, CEP131,
FTH1, ARHGDIA, FDX2, NOMO1, ZNF771, KLF16, CTDNEP1, ZNF579, PNPLA6, GPAT3, NPLOC4, MYADM, ESS2, DPP9, KMT2B, PEPD, FURIN, CSNK1G2, PPP6R1, RNF187, IKBKG, ZBTB4, MFSD6, PORCN, SNAI3,
HIVEP3, PIP4K2C, ZNF628, RNF208, MAP2K2, SHKBP1, ADRM1, BAG3, DNAJC11, CHP1, LZTR1, ACSS2, PSME3, PRPF31, P2RX6, ANKRD52, SOX12, TBC1D22A, GSK3A, ZYX, TTC39A, MYO1C, CBX6, ARHGAP23, RAB11B,
ARL8B, SLC9A1, MAP1LC3B, GPS2, MGLL, TBC1D17, RELA, BCKDK, MARCHF2, BICRA, AHDC1, PFN1, PSMF1, PALM3, UBE2Z, B4GALT5, SNAPC2, CAPN1, UXS1, LSM12P1, NPDC1, SYNGR3, COPS6, COTL1, RFX1
